Set: MP_ABNORMAL_HEART_APEX_MORPHOLOGY
Species: Mus musculus
Database: MSigDB 2026.2.Mm, Mammalian Phenotype Ontology
Description: any structural anomaly of the lowest superficial part of the heart, normally directed downward, forward, and to the left, and overlapped by the left lung and pleura; the heart apex is formed by the inferolateral part of the left ventricle and responsible for regulating ventricle contraction
Exact source: MP:0012515

Members (7):
- Matr3 (matrin 3)
- Dsp (desmoplakin)
- Wt1 (WT1 transcription factor)
- Nkx2-5 (NK2 homeobox 5)
- Tcf21 (transcription factor 21)
- Myh10 (myosin, heavy polypeptide 10, non-muscle)
- Nodal (nodal growth differentiation factor)
